Organism: Candida tropicalis MYA-3404
Source: Gene Ontology annotations
Aspect: biological process
Evidence codes: IEA electronic annotation

Genes annotated directly (1):
- BCR1 (transcription factor BCR1): acts upstream of or within, IEA

GO term: regulation of single-species biofilm formation in or on host organism
Any process that modulates the frequency, rate or extent of single-species biofilm formation in or on host organism.
Identifier: GO:1900228
Parent terms: is a regulation of biological process involved in symbiotic interaction; is a regulation of single-species biofilm formation
Regulates: regulates single-species biofilm formation in or on host organism
